# GSK1322949A

Organism: Homo sapiens
Source: Probes & Drugs

Targets (32):
- MAP3K12 (mitogen-activated protein kinase kinase kinase 12): inhibitor; biochemical pActivity 5.98
- CDK4 (cyclin dependent kinase 4): inhibitor; biochemical pActivity 5.99
- MDN1 (midasin AAA ATPase 1): inhibitor; biochemical pActivity 5.64
- AKT1 (AKT serine/threonine kinase 1): biochemical pActivity 7.4
- CDC42BPG (CDC42 binding protein kinase gamma): inhibitor; biochemical pActivity 6.0
- PLK1 (polo like kinase 1): inhibitor; biochemical pActivity 5.81
- PRKG1 (protein kinase cGMP-dependent 1): inhibitor; biochemical pActivity 6.61
- ARAF (A-Raf proto-oncogene, serine/threonine kinase): inhibitor; biochemical pActivity 6.5
- MTHFD1 (methylenetetrahydrofolate dehydrogenase, cyclohydrolase and formyltetrahydrofolate synthetase 1): inhibitor; biochemical pActivity 5.9
- CDC42BPB (CDC42 binding protein kinase beta): inhibitor; biochemical pActivity 6.3
- PFKP (phosphofructokinase, platelet): inhibitor; biochemical pActivity 5.73
- PRKCI (protein kinase C iota): inhibitor; biochemical pActivity 5.68
- CDKL5 (cyclin dependent kinase like 5): inhibitor; biochemical pActivity 5.78
- BMP2K (BMP2 inducible kinase): inhibitor; biochemical pActivity 6.26
- RAB5C (RAB5C, member RAS oncogene family): inhibitor; biochemical pActivity 5.78
- DYRK1A (dual specificity tyrosine phosphorylation regulated kinase 1A): inhibitor; biochemical pActivity 5.65
- ROCK2 (Rho associated coiled-coil containing protein kinase 2): inhibitor; biochemical pActivity 6.91
- PKN1 (protein kinase N1): inhibitor; biochemical pActivity 5.62
- ROCK1 (Rho associated coiled-coil containing protein kinase 1): inhibitor; biochemical pActivity 6.74
- AAK1 (AP2 associated kinase 1): inhibitor; biochemical pActivity 5.97
- AGK (acylglycerol kinase): inhibitor; biochemical pActivity 6.02
- NTRK1 (neurotrophic receptor tyrosine kinase 1): inhibitor; biochemical pActivity 5.67
- PRKACA (protein kinase cAMP-activated catalytic subunit alpha): inhibitor; biochemical pActivity 5.89
- GALK1 (galactokinase 1): inhibitor; biochemical pActivity 5.79
- PTK2 (protein tyrosine kinase 2): inhibitor; biochemical pActivity 6.0
- CDC42 (cell division cycle 42): inhibitor; biochemical pActivity 5.91
- MCM5 (minichromosome maintenance complex component 5): inhibitor; biochemical pActivity 5.75
- CAMK1G (calcium/calmodulin dependent protein kinase IG): inhibitor; biochemical pActivity 5.91
- CLK4 (CDC like kinase 4): inhibitor; biochemical pActivity 5.95
- ACLY (ATP citrate lyase): inhibitor; biochemical pActivity 5.81
- NUAK2 (NUAK family kinase 2): inhibitor; biochemical pActivity 5.94
- GARS1 (glycyl-tRNA synthetase 1): inhibitor; biochemical pActivity 5.69
